Organism: Homo sapiens
Source: ChEA3 tissue library, upper GI
Content: genes co-expressed with the factor in samples of this tissue

Co-expressed genes (300):
CYFIP1, DLST, MFAP3, VAMP1, PHF2, SLC20A2, SKP1P1, FZR1, RC3H2, FLII, SREBF2, PITPNM2, TUBA8, RPS3AP30, HSPA8P1, RP11-93K22.1, USP8P1, NMNAT1P1, CAB39, CD151, RP11-326E7.1, HADHA, BPNT2, CCDC71, EEF1A1P17,
HSPA9, HMGCR, CPSF7, VPS18, BTBD2, TMBIM1, ABCC4, H3C9P, DDR1, EPDR1, LRCH4, HDLBP, PLAA, ACTN4, EEF2, TBC1D9B, RAPGEF3, SEMA4D, ZBTB5, ENTPD6, SCNN1A, CHMP7, NISCH, GNB1, LENG8,
LDB1, PLXNB2, HTR7P1, GPSM3, TMPPE, RP11-314A20.1, LAMP1, TAP2, SENP3, P4HB, SRCAP, CYTH1, C1orf116, FKBP8, APP, RALB, FABP5P10, ELAC2, CNOT12, AC138517.4, RUSF1, FABP5P1, IL22RA1, RETSAT, DHX37,
ZNF668, PEDS1-UBE2V1, OTOG, ACADVL, TEAD1, JPH1, FBXW5, STAT6, F11R, MTOR, CABIN1, SZRD1, SEC16A, EID2B, ANXA11, ERGIC1, BRD1, APEH, AMBRA1, PDCD6IP, RAB38, PTPRF, PLEKHA7, EFTUD2, ESRP2,
LAMB2, AKT1, ST14, NECTIN2, DIAPH1, CAMK2G, ENGASE, QRFP, EPHA2, TESK1, MYO5B, TWF1, NADK, SRXN1, CYBC1, PSAP, ZNF512B, PIP4K2C, BMAL1, TNIP2, UBC, KDM2A, NUP50, ALOX15B, RP11-958N24.1,
GCN1, VARS1, SLC35C1, RP11-266I3.1, CANT1, ZNF469, ITPR3, RP11-697H10.1, MTCH1, RETREG3, DENND1C, SQOR, ITGA3, VWA2, HYOU1, ZC3H7B, ATL2, SLC12A8, EPS8L2, CES2, DAG1, IGLV5-52, EIF4G2, VCP, SEMA4B,
LRP10, SLC38A1, CLUH, RP11-508N12.3, MINK1, PDZK1IP1, ZNFX1, PLXNB1, MEGF9, RP11-680G24.4, JAG1, SLC6A14, TRIM35, GIPC1, NPC1, NFKB1, VDR, RP11-504G3.4, PIEZO1, NHSL3, PACSIN2, RP11-151H2.3, CNOT1, SMG6, PVR,
MAPK14, U2AF2, PREB, MED12, SMG5, RP11-290L7.3, NCLN, MICALL1, ZNRF3, TMEM259, TRAPPC10, CCDC47, PTPN11, C1orf226, AGFG1, RNF40, REEP3, DNAJC13, CTNNA1, RP1-309K20.6, CTD-2010I16.1, NFE2L1, SPINT1, MYEOV, RNF19B,
HUWE1, MFN2, MPRIP, CAPN2, EFCAB13, RPL23AP83, TTC7A, MARK2, TSSK4, PPIAP13, SPSB1, POLDIP3, ARHGEF17, SEC24C, SLC27A4, RAC2, IGF2R, EZR, CLIP2, VDAC1, PIK3R4, SPOCK1, RPL14P1, POM121, GNS,
EHBP1L1, EEF1A1P14, ATG16L1, AP2A1, TRIM26, MAP3K14, CDC42BPB, VWA8, TXNRD1, BCL9L, GOSR2, BCAR3, EIF4G1, UBR4, KIF13B, JUP, ALS2CL, SUSD2, NDOR1, USP9YP12, TINAGL1, Z83313.1, RP11-466F5.9, CDC42EP4, TMED7,
ACIN1, CXCL13, ILRUN, MTSS2, B3GLCT, SETP21, MYH9, CTNND1, GNA15, NT5C3AP1, RAP2B, SLC7A1, AC011742.5, DHX9, DHCR24, SLC12A7, KRT8P11, RPL7P59, SLC4A11, RP11-122G18.7, RPL30P3, PPP4R1, ARHGEF11, AP1G1, RABGAP1,
KLHL18, RPSAP10, ZFYVE1, CTAGE7P, HSPB8, PCDH1, CTBP1, ADD1, SH3GLB2, ATP5MF-PTCD1, IQGAP1, MDFI, SDCBP2, RPL17P3, ANKRD52, CCNT2, CDCP1, RP11-927P21.7, BICD2, SKIC2, ATP2A2, HTT, HTATIP2, KIF1C, CDC42BPG

Transcription factor: MBD1 (methyl-CpG binding domain protein 1)
